tooth disease
Drosophila melanogaster, Alliance of Genome Resources disease annotations

A mouth disease located in the teeth.

Identifier: DOID:1091
Synonyms: teeth disease; tooth diseases
Parent terms: is a mouth disease; is a Stomatognathic Diseases
Child terms with annotated genes: cerebellofaciodental syndrome (1); dental fluorosis (4); teeth hard tissue disease (36); bruxism (1); dental pulp disease (5); Tooth Demineralization (1); Tooth Abnormalities (65)
Evidence codes: IEA electronic annotation

Associated genes (4):
- CG31145 (uncharacterized protein): implicated via orthology, IEA based on FAM20C (Hsa)
- CtBP (C-terminal Binding Protein): implicated via orthology, IEA based on CTBP1 (Hsa)
- dve (defective proventriculus): implicated via orthology, IEA based on SATB1 (Hsa)
- InR (Insulin-like receptor): marker via orthology, IEA based on Igf1r (Rno)

Further genes annotated to more specific terms (75):
deltaTry htl Chsy CG12951 Acph-1 l(1)sc cact Polr3A Brf CG16749 p53 bnl CG9451 5-HT2B CG6656 epsilonTry Indy GluClalpha CG30031 Lon key Ih btl Nmdar2 Tehao
heph clos Sp1 CG14073 Dll CG9452 pan p120ctn gukh cher alphaTry Traf6 magu Wnt10 Dr Rbcn-3B ac VGlut Tl ci CG14780 mys Marf CG30025 Pex1
egr Tollo Drp1 Polr3G zyd dpp Vha55 ClC-c Fis1 rogdi uex Vps4 Idh3g Poxm betaTry gammaTry Ptx1 sc CG9449 Mmp2 Nmdar1 CG16998 hh CG17571 arr
